Gene list: cystic fibrosis
Species: Homo sapiens
Database: Harmonizome dataset GWASdb SNP-Disease Associations
Description: An autosomal recessive disease that is characterized by the buildup of thick, sticky mucus that can damage many organs. (Human Disease Ontology, DOID_1485)
Link: http://jjwanglab.org/gwasdb/gwasdb2/gwasdb2/go_trait/DOID:1485
Set type: disease
Association: gene-disease associations by manual GWAS curation
Measurement: genetic association by data aggregation from genome-wide association and other genetic association studies

Genes (11):
- CT83 (cancer/testis antigen 83)
- SLC26A9 (solute carrier family 26 member 9)
- TCF7L2 (transcription factor 7 like 2)
- ADGRL3 (adhesion G protein-coupled receptor L3)
- NCKAP1L (NCK associated protein 1 like)
- AGTR2 (angiotensin II receptor type 2)
- IFRD1 (interferon related developmental regulator 1)
- AHRR (aryl hydrocarbon receptor repressor)
- SLC8A3 (solute carrier family 8 member A3)
- CDKN2B-AS1 (CDKN2B and CDKN2A antisense cis and trans regulatory RNA 1)
- CDKAL1 (CDKAL1 threonylcarbamoyladenosine tRNA methylthiotransferase)
